Mouse 303 L5 NP CTX
Mus musculus, Enrichr library Allen Brain Atlas 10x scRNA 2021

Set type: marker genes of a cell type
Resource: https://portal.brain-map.org/

Up-regulated or higher (49):
A330102I10Rik, Abcb10, Bc1, Cacna2d4, Catsperd, Cdc5l, Cxxc4, Dcbld1, Dnajc17, Gm10563, Gm12709, GM26904, Gm28153, Gm28905, Gm44511, GM47283, Gm48166, Lrch1, Lrrn3, Mcc, Mettl15, mt-Atp8, Myl4, Myo10, Ndn,
Nhsl2, Pabpc4, Rnf152, Safb, Scg3, Senp7, Slco2a1, Slit1, Snw1, Stard5, Stau1, Stxbp2, Syt5, Tbc1d23, Terb1, Timm22, Tmtc1, Traip, Trhr, Unc13b, Vamp9, Vps8, Wdr35, Xkr6

Down-regulated or lower (58):
Arf5 Arhgap21 Asxl2 Auts2 BC005537 Cacna2d3 Caln1 Cdk17 Csnk1a1 Cyria Cit Dpp10 Ftx Gabbr2 Gm10076 Gm4131 Gm49164 Gpr158 Gramd1b Hmgb1 Hycc2 Bri3 Map1a Mif Mpped1
mt-Atp6 mt-Nd1 Mzt1 Ncoa1 Ndfip1 Pde4dip Ptk2b Rab39a Ralyl Rims2 Rpl11 Rpl18 Rpl3 Rpl30 Rplp0 Rps18 Rpsa Scn1b Serp2 Sgcz Slc16a2 Slc23a2 Slc24a5 Snrnp48 Sntg1
Srgap3 Timp2 Trappc6b Tsc22d1 Ubl3 Unc5c Ybx1 Zscan26
